Macaca mulatta: curated Gene Ontology annotations (part 3 of 8)
Source: UniProt-GOA
Evidence codes: EXP inferred from experiment; IDA direct assay; IEP expression pattern; IMP mutant phenotype; IPI physical interaction; ISS sequence or structural similarity; NAS non-traceable author statement; TAS traceable author statement

adenylate cyclase-inhibiting G protein-coupled receptor signaling pathway (biological process, GO:0007193)
- OXTR: involved in, ISS
- APLNR: involved in, ISS
- MRGPRX2: involved in, ISS
- ADRB3: involved in, ISS
- TAAR1: involved in, ISS
- OPRM1: involved in, ISS
- CXCR4: involved in, ISS

adenylate cyclase-inhibiting adrenergic receptor signaling pathway (biological process, GO:0071881)
- ADRB2: involved in, ISS

adenylate cyclase-modulating G protein-coupled receptor signaling pathway (biological process, GO:0007188)
- PTGER4 (Prostaglandin E2 receptor EP4 subtype): involved in, ISS
- CNR1: involved in, ISS

adherens junction assembly (biological process, GO:0034333)
- RAMP2: involved in, ISS

adrenal gland development (biological process, GO:0030325)
- NR0B1: involved in, ISS

adult feeding behavior (biological process, GO:0008343)
- LEP: involved in, ISS
- NPY: involved in, ISS

alcohol metabolic process (biological process, GO:0006066)
- ADH1A (Alcohol dehydrogenase 1A): involved in, IDA PMID:1618764

alpha-ketoglutarate transport (biological process, GO:0015742)
- SLC22A6: involved in, ISS

alpha-tubulin acetylation (biological process, GO:0071929)
- ATAT1 (Alpha-tubulin N-acetyltransferase 1): involved in, ISS

ammonium transmembrane transport (biological process, GO:0072488)
- RHCG: involved in, ISS
- RHBG: involved in, ISS
- RHAG: involved in, ISS
- O77608 (Ammonium transporter Rh type A): involved in, ISS

amyloid fibril formation (biological process, GO:1990000)
- RIPK1: involved in, ISS (happens during necroptotic process)
- RIPK3: involved in, ISS (happens during necroptotic process)

amyloid-beta metabolic process (biological process, GO:0050435)
- MME: involved in, ISS

androgen biosynthetic process (biological process, GO:0006702)
- MED1: involved in, ISS

androgen receptor signaling pathway (biological process, GO:0030521)
- AR: involved in, ISS
- NKX3-1: involved in, ISS
- CST11 (Cystatin-11): involved in, IMP (occurs in caput epididymis) PMID:12072414

angiogenesis (biological process, GO:0001525)
- GPR15: involved in, ISS
- MED1: involved in, ISS
- LEPR: involved in, ISS
- THY1: involved in, ISS
- ANG: involved in, ISS
- ADGRG1: involved in, ISS
- RAMP2: involved in, ISS

antibiotic metabolic process (biological process, GO:0016999)
- DPEP1: involved in, ISS

antibody-dependent cellular cytotoxicity (biological process, GO:0001788)
- FCGR3A: involved in, IDA PMID:33208458; involved in, ISS

antifungal innate immune response (biological process, GO:0061760)
- DEFB4A: involved in, ISS
- CLEC7A: involved in, ISS

antimicrobial humoral immune response mediated by antimicrobial peptide (biological process, GO:0061844)
- DEFB4A: involved in, ISS
- EP2 (EP2L protein): involved in, IDA in interaction with taxon 83333 PMID:16411022; involved in, IMP in interaction with taxon 83333 PMID:16411022

antiviral innate immune response (biological process, GO:0140374)
- TRIM5: involved in, IDA PMID:18248090

aorta morphogenesis (biological process, GO:0035909)
- TFAP2B: involved in, ISS

apelin receptor signaling pathway (biological process, GO:0060183)
- APLNR: involved in, ISS

apoptotic cell clearance (biological process, GO:0043277)
- TYROBP: involved in, ISS
- TYRO3: involved in, ISS
- GAS6: involved in, ISS

apoptotic chromosome condensation (biological process, GO:0030263)
- GPER1: involved in, ISS

apoptotic mitochondrial changes (biological process, GO:0008637)
- BAX: involved in, ISS

apoptotic process (biological process, GO:0006915)
- STK4: involved in, ISS
- PLSCR1: involved in, ISS
- RIPK1: involved in, ISS
- FADD: involved in, ISS
- PPIA: involved in, ISS

apoptotic signaling pathway (biological process, GO:0097190)
- BAX: involved in, ISS

arachidonate metabolic process (biological process, GO:0019369)
- CYP4F11: involved in, ISS

astrocyte cell migration (biological process, GO:0043615)
- CCL3: involved in, ISS

auditory receptor cell stereocilium organization (biological process, GO:0060088)
- SOD1: involved in, ISS

autophagy (biological process, GO:0006914)
- ATG7 (Ubiquitin-like modifier-activating enzyme ATG7): involved in, IMP PMID:25127057
- TRIM5: involved in, IDA PMID:25127057
- BECN1 (Beclin-1): involved in, IMP PMID:25127057
- SQSTM1 (Sequestosome-1): involved in, IMP (causally upstream of negative regulation of viral genome replication) PMID:25127057

base-excision repair (biological process, GO:0006284)
- HMGA2: involved in, ISS

basement membrane assembly (biological process, GO:0070831)
- RAMP2: involved in, ISS

basement membrane disassembly (biological process, GO:0034769)
- HPN: involved in, ISS

beige fat cell differentiation (biological process, GO:0160274)
- PPARG: involved in, ISS

bicarbonate transport (biological process, GO:0015701)
- CFTR: involved in, ISS

bicellular tight junction assembly (biological process, GO:0070830)
- RAMP2: involved in, ISS

biotin transport (biological process, GO:0015878)
- ABCG2: involved in, ISS

bone development (biological process, GO:0060348)
- SULF1: involved in, ISS

bone growth (biological process, GO:0098868)
- LEPR: involved in, ISS
- LEP: involved in, ISS

bone mineralization (biological process, GO:0030282)
- CLEC3B: involved in, ISS

bone morphogenesis (biological process, GO:0060349)
- SFRP4: involved in, ISS

bradykinin catabolic process (biological process, GO:0010815)
- CTSH: involved in, ISS

brain development (biological process, GO:0007420)
- BGLAP: involved in, ISS

branching involved in prostate gland morphogenesis (biological process, GO:0060442)
- NKX3-1: involved in, ISS

branching morphogenesis of an epithelial tube (biological process, GO:0048754)
- NKX3-1: involved in, ISS

brown fat cell differentiation (biological process, GO:0050873)
- PPARG: involved in, ISS
- APM1: involved in, ISS

cGMP catabolic process (biological process, GO:0046069)
- PDE2A3: involved in, ISS

calcineurin-mediated signaling (biological process, GO:0097720)
- PPP3CB: involved in, ISS

calcium ion transport (biological process, GO:0006816)
- CCL3: involved in, ISS
- RAMP2: involved in, ISS
- CHRNA7: involved in, ISS

calcium-dependent cell-cell adhesion (biological process, GO:0016339)
- SELL: involved in, ISS
- CDH17: involved in, ISS

calcium-mediated signaling (biological process, GO:0019722)
- DEFB1: involved in, ISS
- CCL3: involved in, ISS
- FCGR3A: involved in, ISS

cardiac epithelial to mesenchymal transition (biological process, GO:0060317)
- TGFBR1: involved in, ISS
- TGFB2: involved in, ISS

cardiac muscle cell development (biological process, GO:0055013)
- CXADR: involved in, ISS

cardiac muscle cell proliferation (biological process, GO:0060038)
- TGFB2: involved in, ISS

cardiac muscle thin filament assembly (biological process, GO:0071691)
- NEBL: involved in, ISS

cardioblast differentiation (biological process, GO:0010002)
- TGFB2: involved in, ISS

cardiolipin acyl-chain remodeling (biological process, GO:0035965)
- TAFAZZIN: involved in, ISS

cardiolipin metabolic process (biological process, GO:0032048)
- TAFAZZIN: involved in, ISS

cartilage condensation (biological process, GO:0001502)
- SULF1: involved in, ISS
- SOX9: involved in, ISS

cartilage development (biological process, GO:0051216)
- SULF1: involved in, ISS
- HYAL1: involved in, ISS
- SOX9: involved in, ISS
- HYAL2: involved in, ISS

catecholamine catabolic process (biological process, GO:0042424)
- TOMT: involved in, ISS

caudate nucleus development (biological process, GO:0021757)
- FOXP2 (Forkhead box protein P2): involved in, ISS

caveolin-mediated endocytosis (biological process, GO:0072584)
- MLC1: involved in, ISS

cell activation (biological process, GO:0001775)
- CCL3: involved in, ISS

cell adhesion (biological process, GO:0007155)
- SULF1: involved in, ISS
- IBSP: involved in, ISS
- ADGRG1: involved in, ISS
- ADGRE2: involved in, ISS

cell adhesion molecule production (biological process, GO:0060352)
- PPIA: involved in, ISS

cell fate specification (biological process, GO:0001708)
- SOX9: involved in, ISS

cell migration (biological process, GO:0016477)
- ENPEP (Aminopeptidase): involved in, ISS
- TGFB2: involved in, ISS
- MRGPRX2: involved in, ISS
- ADGRG1: involved in, ISS
- ADGRE2: involved in, ISS

cell morphogenesis (biological process, GO:0000902)
- TGFB2: involved in, ISS
- MED1: involved in, ISS

cell population proliferation (biological process, GO:0008283)
- ENPEP: involved in, ISS

cell surface receptor protein tyrosine kinase signaling pathway (biological process, GO:0007169)
- AHI1: involved in, ISS

cell surface receptor signaling pathway (biological process, GO:0007166)
- TGFA (Protransforming growth factor alpha): involved in, ISS

cell surface receptor signaling pathway via JAK-STAT (biological process, GO:0007259)
- STAT1: involved in, ISS

cell-cell adhesion (biological process, GO:0098609)
- THY1: involved in, ISS
- CD34: involved in, ISS

cell-cell junction assembly (biological process, GO:0007043)
- FLCN: involved in, ISS
- PKP4: involved in, ISS

cell-cell junction organization (biological process, GO:0045216)
- TGFB1: involved in, ISS
- TGFB3: involved in, ISS
- TGFB2: involved in, ISS
- CXADR: involved in, ISS

cell-cell signaling (biological process, GO:0007267)
- GJB2: involved in, ISS
- CCL3: involved in, ISS

cell-matrix adhesion (biological process, GO:0007160)
- DEFB118: involved in, NAS PMID:11564719

cellular response to BMP stimulus (biological process, GO:0071773)
- SOX9: involved in, ISS

cellular response to UV-A (biological process, GO:0071492)
- MME: involved in, ISS
- TIMP1: involved in, ISS

cellular response to UV-B (biological process, GO:0071493)
- HYAL1: involved in, ISS
- MME: involved in, ISS
- HYAL2: involved in, ISS
- CRIP1: involved in, ISS

cellular response to antibiotic (biological process, GO:0071236)
- CRIP1: involved in, ISS

cellular response to cAMP (biological process, GO:0071320)
- AANAT: involved in, ISS
- CFTR: involved in, ISS

cellular response to cGMP (biological process, GO:0071321)
- PDE2A3: involved in, ISS

cellular response to calcium ion (biological process, GO:0071277)
- AKR1C1: involved in, ISS

cellular response to calcium ion starvation (biological process, GO:0072732)
- ALB: involved in, ISS

cellular response to cholesterol (biological process, GO:0071397)
- MLC1: involved in, ISS

cellular response to corticosteroid stimulus (biological process, GO:0071384)
- AKR1C1: involved in, ISS

cellular response to corticotropin-releasing hormone stimulus (biological process, GO:0071376)
- CRHR1: involved in, ISS

cellular response to cytokine stimulus (biological process, GO:0071345)
- DPYSL3: involved in, ISS
- MME: involved in, ISS
- CXCR4: involved in, ISS

cellular response to diacyl bacterial lipopeptide (biological process, GO:0071726)
- TLR2: involved in, ISS

cellular response to epidermal growth factor stimulus (biological process, GO:0071364)
- MED1: involved in, ISS
- SOX9: involved in, ISS
- EGFR: involved in, ISS

cellular response to estradiol stimulus (biological process, GO:0071392)
- ESR1: involved in, ISS
- GPER1: involved in, IDA PMID:19131510; involved in, ISS
- EGFR: involved in, ISS

cellular response to estrogen stimulus (biological process, GO:0071391)
- PELP1: involved in, ISS

cellular response to fibroblast growth factor stimulus (biological process, GO:0044344)
- DSTYK: involved in, ISS
- HYAL2: involved in, ISS

cellular response to fluid shear stress (biological process, GO:0071498)
- MTSS1 (MTSS I-BAR domain containing 1): involved in, ISS

cellular response to forskolin (biological process, GO:1904322)
- CFTR: involved in, ISS

cellular response to glucose stimulus (biological process, GO:0071333)
- GPER1: involved in, ISS
- GAS6: involved in, ISS

cellular response to granulocyte macrophage colony-stimulating factor stimulus (biological process, GO:0097011)
- PDE2A3: involved in, ISS

cellular response to growth factor stimulus (biological process, GO:0071363)
- IBSP: involved in, ISS

cellular response to heat (biological process, GO:0034605)
- IL1A: involved in, ISS

cellular response to heparin (biological process, GO:0071504)
- SOX9: involved in, ISS

cellular response to histamine (biological process, GO:0071420)
- GABRB2: involved in, ISS

cellular response to hypoxia (biological process, GO:0071456)
- NGB: involved in, ISS
- PTGIS: involved in, ISS

cellular response to insulin stimulus (biological process, GO:0032869)
- PPARG: involved in, ISS
- APM1: involved in, ISS
- BGLAP: involved in, ISS

cellular response to interferon-alpha (biological process, GO:0035457)
- OAS1: involved in, ISS
- GAS6: involved in, ISS

cellular response to interleukin-1 (biological process, GO:0071347)
- HYAL1: involved in, ISS
- HYAL2: involved in, ISS
- PTGIS: involved in, ISS

cellular response to interleukin-6 (biological process, GO:0071354)
- ST3GAL6 (Type 2 lactosamine alpha-2,3-sialyltransferase): involved in, ISS
- PTGIS: involved in, ISS

cellular response to jasmonic acid stimulus (biological process, GO:0071395)
- AKR1C1: involved in, ISS

cellular response to leptin stimulus (biological process, GO:0044320)
- LEP: involved in, ISS

cellular response to lipopolysaccharide (biological process, GO:0071222)
- NFKBIL1: involved in, ISS

cellular response to macrophage colony-stimulating factor stimulus (biological process, GO:0036006)
- PDE2A3: involved in, ISS

cellular response to magnesium ion (biological process, GO:0071286)
- FBP1: involved in, ISS

cellular response to mechanical stimulus (biological process, GO:0071260)
- SOX9: involved in, ISS
- PDE2A3: involved in, ISS

cellular response to mineralocorticoid stimulus (biological process, GO:0071389)
- GPER1: involved in, ISS

cellular response to molecule of fungal origin (biological process, GO:0071226)
- CLEC7A: involved in, ISS

cellular response to oxidative stress (biological process, GO:0034599)
- PPARGC1A: involved in, ISS
- SOD2 (Superoxide dismutase [Mn], mitochondrial): involved in, ISS
- PPIA: involved in, ISS

cellular response to pH (biological process, GO:0071467)
- HYAL1: involved in, ISS

cellular response to platelet-derived growth factor stimulus (biological process, GO:0036120)
- HYAL1: involved in, ISS

cellular response to prostaglandin D stimulus (biological process, GO:0071799)
- AKR1C1: involved in, ISS (occurs in epithelial cell of prostate)

cellular response to prostaglandin stimulus (biological process, GO:0071379)
- AKR1C1: involved in, ISS

cellular response to sodium arsenite (biological process, GO:1903936)
- HNRNPA1: involved in, ISS

cellular response to starvation (biological process, GO:0009267)
- ALB: involved in, ISS
- GAS2L1: involved in, ISS
- FNIP1: involved in, ISS

cellular response to steroid hormone stimulus (biological process, GO:0071383)
- NKX3-1: involved in, ISS

cellular response to transforming growth factor beta stimulus (biological process, GO:0071560)
- TGFB1: involved in, ISS
- SOX9: involved in, ISS
- HYAL2: involved in, ISS

cellular response to triacyl bacterial lipopeptide (biological process, GO:0071727)
- TLR2: involved in, ISS

cellular response to tumor necrosis factor (biological process, GO:0071356)
- CHI3L1: involved in, ISS

cellular response to type II interferon (biological process, GO:0071346)
- AIF1: involved in, ISS

cellular response to unfolded protein (biological process, GO:0034620)
- OPTN: involved in, ISS

cellular response to vascular endothelial growth factor stimulus (biological process, GO:0035924)
- RAMP2: involved in, ISS

cellular response to vitamin K (biological process, GO:0071307)
- GAS6: involved in, ISS

cellular response to xenobiotic stimulus (biological process, GO:0071466)
- PPM1F: involved in, ISS
- FBP1: involved in, ISS
- APM1: involved in, ISS
- GAS6: involved in, ISS

cellular response to zinc ion (biological process, GO:0071294)
- MT1E: involved in, ISS
- MT1G: involved in, ISS

cellular senescence (biological process, GO:0090398)
- TP53: involved in, ISS

central nervous system neuron differentiation (biological process, GO:0021953)
- SPOCK1: involved in, ISS

centrosome duplication (biological process, GO:0051298)
- KIR1D: involved in, ISS

cerebral cortex radial glia-guided migration (biological process, GO:0021801)
- ADGRG1: involved in, ISS

chemokine-mediated signaling pathway (biological process, GO:0070098)
- CCL5: involved in, ISS

chemotaxis (biological process, GO:0006935)
- DEFB4A: involved in, ISS
- CXCL10: involved in, ISS
- CCL3: involved in, ISS

chloride transmembrane transport (biological process, GO:1902476)
- CFTR: involved in, ISS
- GABRB2: involved in, ISS

cholesterol efflux (biological process, GO:0033344)
- APOE: involved in, ISS

chondrocyte development (biological process, GO:0002063)
- SULF1: involved in, ISS
- BMPR1B (Serine/threonine-protein kinase receptor): involved in, ISS

chondrocyte differentiation (biological process, GO:0002062)
- TGFB1: involved in, ISS
- SOX9: involved in, ISS
- HMGA2: involved in, ISS

chondrocyte differentiation involved in endochondral bone morphogenesis (biological process, GO:0003413)
- SOX9: involved in, ISS

chondrocyte hypertrophy (biological process, GO:0003415)
- SOX9: involved in, ISS

chondrocyte proliferation (biological process, GO:0035988)
- HMGA2: involved in, ISS

chromatin organization (biological process, GO:0006325)
- MOS: involved in, ISS (happens during female meiosis II)

chromatin remodeling (biological process, GO:0006338)
- SOX9: involved in, ISS
- MYC: involved in, ISS

chromosome organization (biological process, GO:0051276)
- MYC: involved in, ISS

chylomicron remnant clearance (biological process, GO:0034382)
- APOE: involved in, ISS

cilium assembly (biological process, GO:0060271)
- AHI1: involved in, ISS
- TEKT3: involved in, ISS (results in morphogenesis of sperm flagellum)

circadian behavior (biological process, GO:0048512)
- TP53: involved in, ISS

circadian rhythm (biological process, GO:0007623)
- AANAT: involved in, ISS

circulatory system development (biological process, GO:0072359)
- CRB2 (Protein crumbs homolog 2): involved in, ISS (happens during gastrulation)

cochlea morphogenesis (biological process, GO:0090103)
- SOX9: involved in, ISS
- HPN: involved in, ISS

coenzyme A catabolic process (biological process, GO:0015938)
- NUDT7: involved in, ISS

cognition (biological process, GO:0050890)
- APP: acts upstream of or within, ISS
- BGLAP: involved in, ISS
- CHRNA7: involved in, ISS

collagen fibril organization (biological process, GO:0030199)
- TGFB2: involved in, ISS

collecting duct development (biological process, GO:0072044)
- TFAP2B: involved in, ISS

coronary vasculature development (biological process, GO:0060976)
- APLNR: involved in, ISS

creatinine metabolic process (biological process, GO:0046449)
- MME: involved in, ISS

cytoplasmic stress granule assembly (biological process, GO:0034063)
- ANG: involved in, ISS

cytoskeleton organization (biological process, GO:0007010)
- THY1: involved in, ISS
- CCL3: involved in, ISS

daunorubicin metabolic process (biological process, GO:0044597)
- AKR1C1: involved in, ISS

defense response to Gram-negative bacterium (biological process, GO:0050829)
- DEFB4A: involved in, ISS
- DEFB118: involved in, ISS
- RTD1A (Rhesus theta defensin-1/3 subunit A): involved in, IDA PMID:10521339
- RTD1B (Rhesus theta defensin-1/2 subunit B): involved in, IDA PMID:10521339
- DEFB1: involved in, ISS
- HMGB2: involved in, ISS

defense response to Gram-positive bacterium (biological process, GO:0050830)
- DEFB4A: involved in, ISS
- DEFB118: involved in, ISS
- RTD1A: involved in, IDA PMID:10521339
- RTD1B: involved in, IDA PMID:10521339
- DEFB1: involved in, ISS
- PPP1R11 (E3 ubiquitin-protein ligase PPP1R11): involved in, ISS
- MYD88: involved in, ISS
- HMGB2: involved in, ISS

defense response to bacterium (biological process, GO:0042742)
- DEFB118: involved in, TAS PMID:10588992
- EPPIN (Eppin): involved in, ISS

defense response to fungus (biological process, GO:0050832)
- DEFB4A: involved in, ISS
- RTD1A: involved in, IDA PMID:10521339
- RTD1B: involved in, IDA PMID:10521339

defense response to virus (biological process, GO:0051607)
- OAS1: involved in, ISS
- TRIM5: involved in, TAS PMID:22291694
- F2RL1: involved in, ISS
- APOBEC3G: involved in, IDA PMID:21835787
- PLSCR1: involved in, ISS
- APOBEC3H: involved in, IDA PMID:21835787
- LILRB1: involved in, ISS
- MYD88: involved in, ISS

dendrite morphogenesis (biological process, GO:0048813)
- LRP4: involved in, ISS

detection of bacterium (biological process, GO:0016045)
- drb1: involved in, ISS in interaction with taxon 1280

detection of biotic stimulus (biological process, GO:0009595)
- NLRP3: involved in, ISS

detection of hypoxia (biological process, GO:0070483)
- TGFB3: involved in, ISS

detection of mechanical stimulus involved in sensory perception of sound (biological process, GO:0050910)
- HPN: involved in, ISS

detection of molecule of fungal origin (biological process, GO:0032491)
- CLEC7A: involved in, ISS

development of animal secondary female sexual characteristics (biological process, GO:0046543)
- IRF2BPL: involved in, IEP PMID:17627301

dichotomous subdivision of terminal units involved in lung branching (biological process, GO:0060448)
- CTSH: involved in, ISS

distal tubule development (biological process, GO:0072017)
- TFAP2B: involved in, ISS

double-strand break repair (biological process, GO:0006302)
- KIR1D: involved in, ISS

ductus arteriosus closure (biological process, GO:0097070)
- TFAP2B: involved in, ISS
- HPGD: involved in, ISS

embryo implantation (biological process, GO:0007566)
- SOD1: involved in, ISS

embryonic digestive tract development (biological process, GO:0048566)
- TGFB2: involved in, ISS

embryonic skeletal system development (biological process, GO:0048706)
- SULF1: involved in, ISS

endocardial cushion morphogenesis (biological process, GO:0003203)
- SOX9: involved in, ISS

endochondral bone morphogenesis (biological process, GO:0060350)
- BMPR2 (Bone morphogenetic protein receptor type-2): involved in, ISS
- BMPR1B: involved in, ISS

endocrine signaling (biological process, GO:0038002)
- APM1: involved in, ISS

endodermal cell differentiation (biological process, GO:0035987)
- HMGA2: involved in, ISS

endosome to plasma membrane protein transport (biological process, GO:0099638)
- ATP6AP1 (V-type proton ATPase subunit S1): involved in, ISS (happens during ruffle organization)

endothelial cell activation (biological process, GO:0042118)
- TGFBR1: involved in, ISS
- PPIA: involved in, ISS

endothelial cell proliferation (biological process, GO:0001935)
- CD34: involved in, ISS

energy homeostasis (biological process, GO:0097009)
- PPARGC1A: involved in, ISS
- FLCN: involved in, ISS
- LEPR: involved in, ISS
- MCHR1: involved in, ISS

entrainment of circadian clock (biological process, GO:0009649)
- CHRM1: involved in, ISS (occurs in pinealocyte)
- GNA11: involved in, ISS (occurs in pinealocyte)

entrainment of circadian clock by photoperiod (biological process, GO:0043153)
- TP53: involved in, ISS

eosinophil chemotaxis (biological process, GO:0048245)
- CCL3: involved in, ISS

eosinophil degranulation (biological process, GO:0043308)
- CCL3: involved in, ISS

ephrin receptor signaling pathway (biological process, GO:0048013)
- EPHA4: involved in, ISS

epidermal growth factor receptor signaling pathway (biological process, GO:0007173)
- SOX9: involved in, ISS
- EGFR: involved in, ISS

epithelial cell differentiation (biological process, GO:0030855)
- TGFB2: acts upstream of, ISS

epithelial cell proliferation involved in prostatic bud elongation (biological process, GO:0060517)
- SOX9: involved in, ISS

epithelial cell proliferation involved in renal tubule morphogenesis (biological process, GO:2001013)
- MTSS1: involved in, ISS

epithelial cell proliferation involved in salivary gland morphogenesis (biological process, GO:0060664)
- NKX3-1: involved in, ISS

epithelial structure maintenance (biological process, GO:0010669)
- CXADR: involved in, ISS

epithelial to mesenchymal transition (biological process, GO:0001837)
- TGFB2: involved in, ISS
- SOX9: involved in, ISS
- HMGA2: involved in, ISS

epoxygenase P450 pathway (biological process, GO:0019373)
- CYP4F11: involved in, ISS

erythrocyte development (biological process, GO:0048821)
- MED1: involved in, ISS

erythrocyte differentiation (biological process, GO:0030218)
- EPO (Erythropoietin): involved in, ISS

erythropoietin-mediated signaling pathway (biological process, GO:0038162)
- EPO: involved in, ISS

esophagus smooth muscle contraction (biological process, GO:0014846)
- SULF1: involved in, ISS

establishment of endothelial barrier (biological process, GO:0061028)
- PDE4D (Phosphodiesterase): involved in, ISS
- PDE2A3: involved in, ISS

establishment of meiotic spindle orientation (biological process, GO:0051296)
- MOS: involved in, ISS (happens during female meiosis I)

establishment of synaptic specificity at neuromuscular junction (biological process, GO:0007529)
- F2R: involved in, ISS

establishment or maintenance of transmembrane electrochemical gradient (biological process, GO:0010248)
- BAX: involved in, ISS

estrogen metabolic process (biological process, GO:0008210)
- CYP1A1: involved in, ISS

exocytosis (biological process, GO:0006887)
- PRSS12: involved in, ISS
- CCL3: involved in, ISS

extracellular exosome assembly (biological process, GO:0071971)
- CD34: involved in, ISS

extracellular matrix assembly (biological process, GO:0085029)
- TGFB1: involved in, ISS
- GAS6: involved in, ISS

extracellular matrix organization (biological process, GO:0030198)
- IBSP: involved in, ISS

extrinsic apoptotic signaling pathway (biological process, GO:0097191)
- TGFB1: involved in, ISS
- TGFB2: involved in, ISS
- MLLT11 (MLLT11 transcription factor 7 cofactor): involved in, ISS

eye development (biological process, GO:0001654)
- TGFB2: involved in, ISS

face morphogenesis (biological process, GO:0060325)
- TGFB3: involved in, ISS

farnesol catabolic process (biological process, GO:0016488)
- AKR1C1: involved in, ISS

fat cell differentiation (biological process, GO:0045444)
- HMGA2: involved in, ISS

fatty acid beta-oxidation (biological process, GO:0006635)
- APM1: involved in, ISS

fatty acid elongation, polyunsaturated fatty acid (biological process, GO:0034626)
- ELOVL4: involved in, ISS

fatty acid elongation, saturated fatty acid (biological process, GO:0019367)
- ELOVL4: involved in, ISS

fatty acid oxidation (biological process, GO:0019395)
- APM1: involved in, ISS

female pregnancy (biological process, GO:0007565)
- HPGD: involved in, ISS

fetal process involved in parturition (biological process, GO:0060138)
- OXTR: involved in, ISS

flagellated sperm motility (biological process, GO:0030317)
- TEKT3: involved in, ISS

focal adhesion assembly (biological process, GO:0048041)
- THY1: involved in, ISS

forebrain cell migration (biological process, GO:0021885)
- TYRO3: involved in, ISS

forelimb morphogenesis (biological process, GO:0035136)
- TFAP2B: involved in, ISS

fructose 6-phosphate metabolic process (biological process, GO:0006002)
- FBP1: involved in, ISS

fusion of virus membrane with host plasma membrane (biological process, GO:0019064)
- GAS6: involved in, ISS in interaction with taxon 10245

galactosylceramide catabolic process (biological process, GO:0006683)
- GALC (Galactocerebrosidase): involved in, ISS

gap junction-mediated intercellular transport (biological process, GO:1990349)
- GJB2: involved in, ISS

general adaptation syndrome (biological process, GO:0051866)
- CRHR1: involved in, ISS

general adaptation syndrome, behavioral process (biological process, GO:0051867)
- CRHR1: involved in, ISS

glial cell migration (biological process, GO:0008347)
- TGFB2: involved in, ISS

glial cell-derived neurotrophic factor receptor signaling pathway (biological process, GO:0035860)
- SULF1: involved in, ISS

glomerular filtration (biological process, GO:0003094)
- CD34: involved in, ISS

glomerulus morphogenesis (biological process, GO:0072102)
- MTSS1: involved in, ISS

gluconeogenesis (biological process, GO:0006094)
- FBP1: involved in, ISS

glucose homeostasis (biological process, GO:0042593)
- CMKLR2: involved in, ISS
- MBD5 (Methyl-CpG-binding domain protein 5): involved in, ISS
- LEPR: involved in, ISS
- APM1: involved in, ISS
- BGLAP: involved in, ISS
- IL6: involved in, ISS

glucose metabolic process (biological process, GO:0006006)
- TFAP2B: involved in, ISS
- APM1: involved in, ISS
- APOD: involved in, ISS

glutathione derivative biosynthetic process (biological process, GO:1901687)
- GSTP1: involved in, ISS

glutathione metabolic process (biological process, GO:0006749)
- SOD1: involved in, ISS
- GSTP1: involved in, ISS

glyceraldehyde-3-phosphate biosynthetic process (biological process, GO:0046166)
- TPI1 (Triosephosphate isomerase): involved in, ISS

glycogen biosynthetic process (biological process, GO:0005978)
- GYS1 (Glycogen [starch] synthase, muscle): involved in, ISS
